Organism: Gallus gallus
Source: Gene Ontology annotations
Aspect: biological process
Evidence codes: IEA electronic annotation

Genes annotated directly (3):
- COPS8: involved in, IEA
- COPS7B: involved in, IEA
- COPS7A: involved in, IEA

GO term: COP9 signalosome assembly
The aggregation, arrangement and bonding together of a set of components to form a COP9 signalosome.
Identifier: GO:0010387
Parent terms: is a protein-containing complex assembly
